# gga-miR-1703-5p

Organism: Gallus gallus
Source: miRDB v6.0
Method: targets predicted by MirTarget, scored from 50 to 100; a score above 80 is most likely real

Predicted targets, score 80 to 90 (45):
CNKSR2 WASHC4 LOC770271 CACNA2D1 LOC124416954 GHRH CHAD LAT2 SLC25A12 LOC422926 PRKAB1 PDCD10 LCLAT1 SLC4A1AP TSLIG3B MSRB1 ZSWIM6 TDRP SPATA18 TSPAN12 ORC2 LIN7C RD3 PRDM6 NEURL1
XBP1 ESM1 CLDN18 FSD2 FNDC7 EME2 SPIC NME6 YWHAG APP KIAA1549 LMLN PAPLN POP5 XKR7 RORA SMG1 NRXN1 CCDC9B PPP3R1

Predicted targets, score 90 to 100 (8):
TAOK1, ATRNL1, SARM1, RAB8A, SLC22A23, ARHGAP33, LRTM2, AKNAD1

Transcript models since retired from RefSeq, score 80 or more (27):
XM_003641730 XM_004935336 XM_004937046 XM_015278701 XM_015279341 XM_015279342 XM_015279344 XM_015279345 XM_015279854 XM_015281012 XM_015281018 XM_015283865 XM_015284534 XM_015286169 XM_015288648 XM_015289420 XM_015289768 XM_015289771 XM_015295800 XM_015295808 XM_015295814 XM_015295822 XM_015295825 XM_015296509 XM_015296511
XM_015301090 XM_428938
